Disease: Weill-Marchesani syndrome 4
Species: Mus musculus
Database: Alliance of Genome Resources disease annotations
Description: A Weill-Marchesani syndrome that has material basis in homozygous mutation in the ADAMTS17 gene on chromosome 15q26.
Identifier: DOID:0061276
Synonyms: ADAMTS17-RELATED CONDITION; ADAMTS17-RELATED DISORDER; WEILL-MARCHESANI 4 SYNDROME, RECESSIVE; Weill-Marchesani-like syndrome; WMS4; WMSL
Parent terms: is a Weill-Marchesani syndrome; is a autosomal recessive disease
Evidence codes: IEA electronic annotation

Associated genes (1):
- Adamts17 (ADAM metallopeptidase with thrombospondin type 1 motif 17): implicated via orthology, IEA based on ADAMTS17 (Hsa)
